# protein secretion

Organism: Rattus norvegicus
Source: Gene Ontology annotations
Aspect: biological process
Evidence codes: IBA biological aspect of ancestor; IEA electronic annotation; ISO sequence orthology; ISS sequence or structural similarity

The controlled release of proteins from a cell.

Genes annotated directly (13):
- Bloc1s6 (biogenesis of lysosomal organelles complex 1 subunit 6): involved in, IEA
- Erp29 (endoplasmic reticulum protein 29): involved in, IEA
- Golph3 (golgi phosphoprotein 3): involved in, ISS; ISO
- Gpld1 (glycosylphosphatidylinositol specific phospholipase D1): involved in, ISS; IBA; ISO
- Hps1 (HPS1, biogenesis of lysosomal organelles complex 3 subunit 1): acts upstream of or within, ISO | involved in, ISO
- Hps6 (HPS6, biogenesis of lysosomal organelles complex 2 subunit 3): acts upstream of or within, ISO | involved in, ISO
- Mia2 (MIA SH3 domain ER export factor 2): involved in, IBA
- Mttp (microsomal triglyceride transfer protein): involved in, ISS; IEA; ISO
- Rab27a (RAB27A, member RAS oncogene family): acts upstream of or within, ISO | involved in, IEA; ISO
- Rcn3 (reticulocalbin 3): involved in, ISS; IEA; ISO
- Sel1l (SEL1L adaptor subunit of SYVN1 ubiquitin ligase): involved in, ISS; ISO
- Steap3 (STEAP3 metalloreductase): acts upstream of or within, ISO | involved in, ISO; ISS PMID:22624035
- Svbp (small vasohibin binding protein): acts upstream of or within, ISO | involved in, IBA

Genes annotated directly: involved in, ISO (6):
Prf1, Clstn3, Sncg, Cavin1, Gsdmd, Fgg

Genes annotated directly: acts upstream of or within, ISO (23):
- Becn1 (beclin 1)
- Psap (prosaposin)
- B3glct (beta 3-glucosyltransferase)
- Uggt1 (UDP-glucose glycoprotein glucosyltransferase 1)
- Kcnj8 (potassium inwardly-rectifying channel, subfamily J, member 8)
- Negr1 (neuronal growth regulator 1)
- Tmed2 (transmembrane p24 trafficking protein 2)
- Vps13a (vacuolar protein sorting 13 homolog A)
- Lmf1 (lipase maturation factor 1)
- Mon1a (MON1 vesicular trafficking associated A)
- Cbln1 (cerebellin 1 precursor)
- Gusb (glucuronidase, beta)
- C1qtnf5 (C1q and TNF related 5)
- Cbln4 (cerebellin 4 precursor)
- Caps2 (calcyphosine 2)
- Comp (cartilage oligomeric matrix protein)
- Gnptab (N-acetylglucosamine-1-phosphate transferase subunits alpha and beta)
- Pafah1b1 (platelet-activating factor acetylhydrolase 1b, regulatory subunit 1)
- Sco1 (synthesis of cytochrome C oxidase 1)
- Olfm2 (olfactomedin 2)
- Tmem258 (transmembrane protein 258)
- Filip1l (filamin A interacting protein 1-like)
- Cd2ap (CD2-associated protein)

Genes annotated directly: involved in, IEA; ISO (4):
Crlf1, Abca1, Nfkbiz, Arfgap3

Further genes annotated to more specific terms (82):
- AABR07028902.1
- Acvr2b (activin A receptor type 2B)
- Adcyap1 (adenylate cyclase activating polypeptide 1)
- Agtr1a (angiotensin II receptor, type 1a)
- Akap5 (A-kinase anchoring protein 5)
- Anxa1 (annexin A1)
- Bloc1s3 (biogenesis of lysosomal organelles complex-1, subunit 3)
- Cacna1c (calcium voltage-gated channel subunit alpha1 C)
- Ccdc186 (coiled-coil domain containing 186)
- Cckar (cholecystokinin A receptor)
- Cga (glycoprotein hormones, alpha polypeptide)
- Cltrn (collectrin, amino acid transport regulator)
- Comt (catechol-O-methyltransferase)
- Cpe (carboxypeptidase E)
- Cplx1 (complexin 1)
- Cplx3 (complexin 3)
- Cyb5r4 (cytochrome b5 reductase 4)
- Dgat1 (diacylglycerol O-acyltransferase 1)
- Ednrb (endothelin receptor type B)
- Fam3a (FAM3 metabolism regulating signaling molecule A)
- Fam3b (FAM3 metabolism regulating signaling molecule B)
- Ffar1 (free fatty acid receptor 1)
- Fkbp1b (FKBP prolyl isomerase 1B)
- Fshb (follicle stimulating hormone subunit beta)
- Fshr (follicle stimulating hormone receptor)
- Glp1r (glucagon-like peptide 1 receptor)
- Gpr119 (G protein-coupled receptor 119)
- Hmga1 (high mobility group AT-hook 1)
- Hnf1a (HNF1 homeobox A)
- Hnf1b (HNF1 homeobox B)
- Htt (huntingtin)
- Il1rn (interleukin 1 receptor antagonist)
- Ildr2 (immunoglobulin-like domain containing receptor 2)
- Jagn1 (jagunal vesicle mediated transporter 1)
- Lep (leptin)
- Lyst (lysosomal trafficking regulator)
- M6pr (mannose-6-phosphate receptor, cation dependent)
- Mafa (MAF bZIP transcription factor A)
- Mc4r (melanocortin 4 receptor)
- Myo5a (myosin VA)
- Nagpa (N-acetylglucosamine-1-phosphodiester alpha-N-acetylglucosaminidase)
- Neurod1 (neuronal differentiation 1)
- Park7 (Parkinsonism associated deglycase)
- Pclo (piccolo (presynaptic cytomatrix protein))
- Pcsk5 (proprotein convertase subtilisin/kexin type 5)
- Pdx1 (pancreatic and duodenal homeobox 1)
- Pikfyve (phosphoinositide kinase, FYVE-type zinc finger containing)
- Plek (pleckstrin)
- Porcn (porcupine O-acyltransferase)
- Prkaca (protein kinase cAMP-activated catalytic subunit alpha)
- Ptprn (protein tyrosine phosphatase, receptor type, N)
- Ptprn2 (protein tyrosine phosphatase, receptor type N2)
- Rab11b (RAB11B, member RAS oncogene family)
- Rab11fip2 (RAB11 family interacting protein 2)
- Rab11fip5 (RAB11 family interacting protein 5)
- Rab3a (RAB3A, member RAS oncogene family)
- Raf1 (Raf-1 proto-oncogene, serine/threonine kinase)
- Rapgef4 (Rap guanine nucleotide exchange factor 4)
- Rbm4 (RNA binding motif protein 4)
- Rims2 (regulating synaptic membrane exocytosis 2)
- Selenot (selenoprotein T)
- Slc18a2 (solute carrier family 18 member A2)
- Slc30a8 (solute carrier family 30 member 8)
- Slc4a8 (solute carrier family 4 member 8)
- Smad2 (SMAD family member 2)
- Snap25 (synaptosome associated protein 25)
- Snapin (SNAP-associated protein)
- Snord33 (small nucleolar RNA, C/D box 33)
- Snord34 (small nucleolar RNA, C/D box 34)
- Snord35a (small nucleolar RNA, C/D box 35A)
- Snx19 (sorting nexin 19)
- Stx1a (syntaxin 1A)
- Stxbp3 (syntaxin binding protein 3)
- Sucnr1 (succinate receptor 1)
- Syt13 (synaptotagmin 13)
- Syt4 (synaptotagmin 4)
- Syt7 (synaptotagmin 7)
- Tacr2 (tachykinin receptor 2)
- Ube2q1 (ubiquitin conjugating enzyme E2 Q1)
- Vgf (VGF nerve growth factor inducible)
- Vip (vasoactive intestinal peptide)
- Wls (Wnt ligand secretion mediator)

Identifier: GO:0009306
Parent terms: is a protein transport; is a secretion by cell; is a establishment of protein localization to extracellular region; is a protein localization to extracellular region
Child terms with annotated genes: renin secretion into blood stream (5); insulin secretion (63); secretion of lysosomal enzymes (8); amylase secretion (1); Wnt protein secretion (2); prolactin secretion (4); protein secretion by platelet (1); basolateral protein secretion (1)
